chloride transmembrane transporter activity
Mus musculus, Gene Ontology annotations

Enables the transfer of chloride ions from one side of a membrane to the other.

Identifier: GO:0015108
Synonyms: chloride ion transmembrane transporter activity
Parent terms: is a monoatomic anion transmembrane transporter activity
Child terms with annotated genes: chloride channel activity (89); chloride:monoatomic cation symporter activity (23); chloride:proton antiporter activity (2); chloride:bicarbonate antiporter activity (16); sulfate:chloride antiporter activity (1)
Aspect: molecular function
Evidence codes: IBA biological aspect of ancestor; IDA direct assay; IEA electronic annotation; IMP mutant phenotype; ISO sequence orthology; ISS sequence or structural similarity

Genes annotated directly (10):
- Cftr (CF transmembrane conductance regulator): enables, IMP PMID:21976599
- Slc1a1 (solute carrier family 1 (neuronal/epithelial high affinity glutamate transporter, system Xag), member 1): enables, ISS; IEA; ISO
- Slc25a14 (solute carrier family 25 (mitochondrial carrier, brain), member 14): enables, ISS; IBA; ISO
- Slc26a1 (solute carrier family 26 (sulfate transporter), member 1): enables, IDA PMID:12217875; IDA PMID:12590734
- Slc26a10 (solute carrier family 26, member 10): enables, IBA
- Slc26a3 (solute carrier family 26, member 3): enables, IMP PMID:21976599
- Slc26a4 (solute carrier family 26, member 4): enables, ISO
- Slc26a6 (solute carrier family 26, member 6): enables, IDA PMID:11459928; IDA PMID:11842009; IMP PMID:16141316; IDA PMID:12217875; 2 more
- Slc4a1 (solute carrier family 4 (anion exchanger), member 1): enables, IDA PMID:17690150
- Slc4a2 (solute carrier family 4 (anion exchanger), member 2): enables, IDA PMID:17690150

Genes annotated directly: enables, IEA (9):
- Clcn1 (chloride channel, voltage-sensitive 1)
- Clcn2 (chloride channel, voltage-sensitive 2)
- Clcn3 (chloride channel, voltage-sensitive 3)
- Clcn4 (chloride channel, voltage-sensitive 4)
- Clcn5 (chloride channel, voltage-sensitive 5)
- Clcn6 (chloride channel, voltage-sensitive 6)
- Clcn7 (chloride channel, voltage-sensitive 7)
- Clcnka (chloride channel, voltage-sensitive Ka)
- Clcnkb (chloride channel, voltage-sensitive Kb)

Genes annotated directly: enables, IEA; ISO (4):
Ucp2, Slc12a5, Slc25a27, Slc4a8

Further genes annotated to more specific terms (106):
- Apol9b (apolipoprotein L 9b)
- Gabrr2 (gamma-aminobutyric acid type A receptor subunit rho 2)
- Slc17a7 (solute carrier family 17 (sodium-dependent inorganic phosphate cotransporter), member 7)
- Clca1 (chloride channel accessory 1)
- Gabrr3 (gamma-aminobutyric acid type A receptor subunit rho 3)
- Slc6a12 (solute carrier family 6 (neurotransmitter transporter, betaine/GABA), member 12)
- Pacc1 (proton activated chloride channel 1)
- Clca3a1 (chloride channel accessory 3A1)
- Slc26a2 (solute carrier family 26 (sulfate transporter), member 2)
- Ano5 (anoctamin 5)
- Slc6a2 (solute carrier family 6 (neurotransmitter transporter, noradrenalin), member 2)
- Apol11b (apolipoprotein L 11b)
- Clic3 (chloride intracellular channel 3)
- Gabra2 (gamma-aminobutyric acid type A receptor subunit alpha 2)
- Slc22a3 (solute carrier family 22 (organic cation transporter), member 3)
- Slc6a18 (solute carrier family 6 (neurotransmitter transporter), member 18)
- Gabrg2 (gamma-aminobutyric acid type A receptor, subunit gamma 2)
- Apol8 (apolipoprotein L 8)
- Nmur2 (neuromedin U receptor 2)
- Slc18a2 (solute carrier family 18 (vesicular monoamine), member 2)
- Clic4 (chloride intracellular channel 4)
- Slc18a1 (solute carrier family 18 (vesicular monoamine), member 1)
- Gabrb3 (GABRB3, gamma-aminobutyric acid type A receptor subunit beta 3)
- Clca3b (chloride channel accessory 3B)
- Gabrq (gamma-aminobutyric acid type A receptor subunit theta)
- Gabrg3 (gamma-aminobutyric acid type A receptor, subunit gamma 3)
- Apol7c (apolipoprotein L 7c)
- Slc4a9 (solute carrier family 4, sodium bicarbonate cotransporter, member 9)
- Gabre (gamma-aminobutyric acid (GABA) A receptor, subunit epsilon)
- Gabrp (gamma-aminobutyric acid type A receptor subunit pi)
- Aqp6 (aquaporin 6)
- Gabra6 (gamma-aminobutyric acid type A receptor subunit alpha 6)
- Slc4a3 (solute carrier family 4 (anion exchanger), member 3)
- Best3 (bestrophin 3)
- Glra4 (glycine receptor, alpha 4 subunit)
- Clca2 (chloride channel accessory 2)
- Apol7a (apolipoprotein L 7a)
- Ano9 (anoctamin 9)
- Gabrd (gamma-aminobutyric acid (GABA) A receptor, subunit delta)
- Slc12a2 (solute carrier family 12, member 2)
- Slc12a4 (solute carrier family 12, member 4)
- Ano8 (anoctamin 8)
- Best2 (bestrophin 2)
- Gabra1 (gamma-aminobutyric acid type A receptor subunit alpha 1)
- Bsnd (barttin CLCNK type accessory beta subunit)
- Slc6a3 (solute carrier family 6 (neurotransmitter transporter, dopamine), member 3)
- Clca4a (chloride channel accessory 4A)
- Slc12a7 (solute carrier family 12, member 7)
- Apol11a (apolipoprotein L 11a)
- Apol7b (apolipoprotein L 7b)
- Slc1a7 (solute carrier family 1 (glutamate transporter), member 7)
- Ano6 (anoctamin 6)
- Slc26a5 (solute carrier family 26, member 5)
- Oca2 (oculocutaneous albinism II)
- Glra2 (glycine receptor, alpha 2 subunit)
- Chgb (chromogranin B)
- Mfsd8 (major facilitator superfamily domain containing 8)
- Glra1 (glycine receptor, alpha 1 subunit)
- Apol7e (apolipoprotein L 7e)
- Ttyh2 (tweety family member 2)
- Ano2 (anoctamin 2)
- Gabrb2 (gamma-aminobutyric acid type A receptor subunit beta 2)
- Slc4a10 (solute carrier family 4, sodium bicarbonate cotransporter-like, member 10)
- Apol9a (apolipoprotein L 9a)
- Slc12a9 (solute carrier family 12 (potassium/chloride transporters), member 9)
- Best1 (bestrophin 1)
- Ano10 (anoctamin 10)
- Ttyh1 (tweety family member 1)
- Ttyh3 (tweety family member 3)
- Clca4b (chloride channel accessory 4B)
- Slc6a6 (solute carrier family 6 (neurotransmitter transporter, taurine), member 6)
- Glra3 (glycine receptor, alpha 3 subunit)
- Clcc1 (chloride channel CLIC-like 1)
- Slc17a8 (solute carrier family 17 (sodium-dependent inorganic phosphate cotransporter), member 8)
- Slc12a8 (solute carrier family 12 (potassium/chloride transporters), member 8)
- Slc12a6 (solute carrier family 12, member 6)
- Clic1 (chloride intracellular channel 1)
- Slc6a1 (solute carrier family 6 (neurotransmitter transporter, GABA), member 1)
- Clic5 (chloride intracellular channel 5)
- Tmc4 (transmembrane channel-like gene family 4)
- Ano7 (anoctamin 7)
- Slc6a8 (solute carrier family 6 (neurotransmitter transporter, creatine), member 8)
- Slc6a4 (solute carrier family 6 (neurotransmitter transporter, serotonin), member 4)
- Gabrr1 (gamma-aminobutyric acid type A receptor subunit rho 1)
- Apol10a (apolipoprotein L 10A)
- Ano4 (anoctamin 4)
- Apol10b (apolipoprotein L 10B)
- Slc26a7 (solute carrier family 26, member 7)
- Slc22a1 (solute carrier family 22 (organic cation transporter), member 1)
- Gabra3 (gamma-aminobutyric acid type A receptor subunit alpha 3)
- Slc26a9 (solute carrier family 26, member 9)
- Gabra5 (gamma-aminobutyric acid type A receptor subunit alpha 5)
- Clic6 (chloride intracellular channel 6)
- Slc12a3 (solute carrier family 12, member 3)
- Chrm5 (cholinergic receptor, muscarinic 5)
- Glrb (glycine receptor, beta subunit)
- Slc26a8 (solute carrier family 26, member 8)
- Slc1a4 (solute carrier family 1 (glutamate/neutral amino acid transporter), member 4)
- Slc26a11 (solute carrier family 26, member 11)
- Gabrb1 (gamma-aminobutyric acid type A receptor subunit beta 1)
- Ano1 (anoctamin 1, calcium activated chloride channel)
- Slc17a6 (solute carrier family 17 (sodium-dependent inorganic phosphate cotransporter), member 6)
- Slc6a11 (solute carrier family 6 (neurotransmitter transporter, GABA), member 11)
- Slc12a1 (solute carrier family 12, member 1)
- Slc6a13 (solute carrier family 6 (neurotransmitter transporter, GABA), member 13)
- Clca3a2 (chloride channel accessory 3A2)
